Organism: Caenorhabditis elegans
Source: Gene Ontology annotations
Aspect: molecular function
Evidence codes: IBA biological aspect of ancestor

Genes annotated directly (1):
- lim-8 (PDZ domain-containing protein): enables, IBA

GO term: myosin II head/neck binding
Binding to the head/neck region of a myosin II heavy chain.
Identifier: GO:0032034
Parent terms: is a myosin head/neck binding; is a myosin II heavy chain binding
